Transcription factor: sqz-RA
Species: Drosophila melanogaster
Database: TFLink, small- and large-scale evidence

Targets (2):
CaMKI, pan
